Organism: Homo sapiens
Source: miEAA, miRTarBase mature

microRNAs (2):
hsa-miR-128-3p hsa-miR-129-5p

microRNA set: ABCG1
